# HP_ABNORMAL_FACTOR_VIII_ACTIVITY

Organism: Homo sapiens
Source: MSigDB 2026.2.Hs, Human Phenotype Ontology

Abnormal factor VIII activity. A deviation from the normal activity of coagulation factor VIII. Factor VIII (fVIII) is a cofactor in the intrinsic clotting cascade that is activated to fVIIIa in the presence of minute quantities of thrombin. fVIIIa acts as a receptor, for factors IXa and X. []

Members (7):
F8 THBS2 GGCX VWF LMAN1 MCFD2 SOS1

Exact source: HP:0030976
